# RDES

Organism: Homo sapiens
Source: Harmonizome dataset DepMap CRISPR Gene Dependency
Set type: cell line
Association: gene-cell line associations by sensitivity of cell line to gene knockdown
Measurement: relative cell proliferation

Genes (351):
AQP8 FXYD2 THBS2 SPATA46 ETV6 VIL1 UPK2 OR51F2 IYD TRIM8 AFAP1L2 TMEM200A KRT79 GRIK4 HOXA3 TRIM21 PABPC3 TRIM29 CCDC180 IGSF9B AGXT CAMSAP1 S100A12 SYT6 AMBP
MYF5 FLI1 SLC51B OR10AD1 DRD2 KCNJ1 MYT1L DPPA2 BIN2 ABCG2 ZNF619 BCL2L2 KRT82 GPR6 ADGRG3 EPHX2 CSNK1G1 CHRNA10 TRIM34 FMO1 GGCT ADAMTSL2 GPR31 NPNT ASPHD1
FGFBP2 STAG1 CCL22 PRELP ACKR4 NGF KRT84 GZMK ART5 RGMA TEX46 AMPD3 DGKZ ACTBL2 SGPP2 KCTD1 NFE2 TMEM255B S100A11 KPTN GOLGA7B MKRN3 IGF2BP1 NDUFAF2 PANX3
LRRC28 GYG1 USP28 BSX CALN1 FAM110D SLC38A9 SIAH3 ZNF577 SLAMF1 KY IL21R SIGLEC1 TOM1 CD101 CIB4 ENC1 FRZB GLT6D1 USF1 NKX6-2 TPM4 DIRAS3 LINGO2 SLC35G6
IGFL2 ZNF606 RFFL APOF PHC1 GJB4 PLA2G2A FYCO1 FAM228A SERINC2 JAML CERKL NCOA2 DENND4A C2CD2 LRRK1 OLFML2B SLC16A12 ASB10 OR6T1 ZDHHC16 FCN2 USP35 HAAO CEP68
PCED1B GJD4 OR51T1 XAGE5 SERPINE1 TGFA IMPDH1 FEM1A SLC26A9 EMC10 AZIN2 SPHKAP EPB41L5 PLAC8 CHGB AGBL4 CAPN5 BAZ1A BCL11B PLEKHM3 GRM8 IL27 WFDC8 SOX1 IL22RA1
TREM2 PPP2R2B EIF4EBP1 RADIL ST6GAL2 UPK3A TMEM125 H2BC14 PLXNB3 MEF2A SLX9 TNFRSF1B CRYGC SLC24A1 SAPCD1 PRKX ITGAD ZSCAN2 TTC22 KIAA0319 PCDH20 ZFYVE28 SSPN LOXL4 FST
ZBBX PCDHGA11 MDC1 RCBTB2 NMU FGF11 ANO2 SRPX2 IL31RA ITGA7 ABCC10 BAZ2A MANSC1 ZNF263 DSTN TCIRG1 FCSK KCNN1 PMP2 CCDC92 ASH1L OLFML3 SP7 SLAMF9 PSPN
CDH26 GALP CLSTN1 VDR DRD4 KCNH4 RAC3 GALNT18 KCTD14 ZNF644 LGALS9C BRINP2 MAPK13 CHD1 BPIFA3 FURIN ZSWIM5 MEPE RDH8 ZBTB39 MYBPC3 PLIN1 CCNA1 SLC26A7 JMY
FOXP1 GM2A TPD52L1 SLC2A5 SAR1A CFAP45 TUBG2 C1QTNF4 MLLT3 CDH12 NPM2 COL17A1 TSNAXIP1 RSAD2 CACNA2D4 VDAC2 PDZD2 FER1L6 PROKR2 ARID3C FNDC1 WWC1 TSPOAP1 SOCS5 NEU2
KRT1 PAGE4 CPEB1 PLA2G4E OR8A1 SLAMF7 MORC1 TMEM97 SLC4A5 IRS2 INSC PRKN CPA1 EFEMP2 KCNA10 OR7G1 ZFP92 OR5AN1 ADRA1A CMPK2 HBE1 BBC3 KRABD5 SOAT2 PLPP1
CPNE4 TOGARAM2 MAF1 PPEF2 UBL4B HPS1 RBIS STIM1 LIG1 MBD6 RAB31 KRTAP19-3 PRAG1 ISX GSTO1 MOB3B VPS37C F2 DEFA6 CCDC106 CYP4F3 QRFP WIZ CXXC5 ACKR5
HADHA ZNF691 ATF1 PPY BANF2 TMEM150C SOX11 NRBF2 OR1L3 CALHM3 NEK6 AIMP2 MALL OR6M1 PHF11 NAT1 HERC3 POMGNT2 FKBP8 LAMA2 KRT9 SLC25A2 GZMH AOC1 POU6F2
CDK2AP2 RUBCNL MIMS1 PODN HSPB2 KCNK1 ZEB2 PDZK1 PLA2G5 ZNF648 TMC1 GUCY1A1 HSD17B11 OR6C3 ANGPTL7 ATP13A1 CASR SERPINA5 CYP27A1 FGF5 OR10C1 ADGRG4 CACYBP APOC3 PMEL
TMEM69

Link: https://depmap.org/portal/cell_line/ACH-000041
